Relations of Homo sapiens DIPK1B in curated interaction databases, through Pathway Commons

DIPK1B interacts with CAND1 (IntAct/BioGRID) [PMID 21145461]; CLEC12B (BioGRID) [PMID 33961781]; DIPK1A (BioGRID) [PMID 33961781]; HTR3C (BioGRID) [PMID 26186194]; LDLRAD1 (BioGRID) [PMID 33961781]; LRRC52 (BioGRID) [PMID 33961781]; POMK (IntAct/BioGRID) [PMID 32707033]; PSCA (BioGRID) [PMID 33961781]; RBMS2 (IntAct/BioGRID/HPRD) [PMID 16169070]; SAT1 (IntAct/BioGRID) [PMID 25416956, 32296183]; TCTN2 (IntAct/BioGRID) [PMID 28514442]; VIM (IntAct/BioGRID) [PMID 30021884].